Organism: Homo sapiens
Source: Human Phenotype Ontology gene annotations

Genes with this phenotype in their diseases (2):
- SLC2A10 (solute carrier family 2 member 10): Arterial tortuosity syndrome (ORPHA:3342, frequent)
- PIK3R1 (phosphoinositide-3-kinase regulatory subunit 1): SHORT syndrome (ORPHA:3163, occasional)

Further genes annotated to more specific terms (255):
ACAN, ACSL4, ADAMTSL4, AGL, AIFM1, AMMECR1, ANKH, APC, ARID1B, ARVCF, ASPH, ASXL3, ATP6V0A2, ATP6V1A, ATP6V1E1, ATRX, B3GALT6, BAZ1B, BBS7, BCR, BGN, BLM, BMP2, BRAF, BUB1B,
BUD23, CA2, CANT1, CCBE1, CDH11, CDK10, CHD6, CHD7, CLIP2, CNOT1, CNOT3, COG4, COL11A1, COL11A2, COL1A1, COL2A1, COL5A1, COL9A1, COL9A2, COL9A3, COMT, CRELD1, CRKL, CTDP1, CUL7,
DCHS1, DDR2, DHODH, DLG3, DNAJC30, DNMT3B, DVL1, EBP, EFTUD2, EHMT1, EIF4H, ELN, ERF, ERI1, ESCO2, FAM20C, FAM50A, FAT4, FBN1, FGFR1, FGFR2, FGFR3, FKBP6, FLNA, FLNB,
FLVCR1, FOXC1, FOXP1, FZD2, GJA5, GJA8, GLI2, GORAB, GP1BB, GPC6, GRIA3, GSC, GTF2I, GTF2IRD1, GTF2IRD2, HBA1, HBA2, HBB, HDAC4, HDAC8, HERC1, HIRA, HNRNPH1, HS6ST2, HSPG2,
INPPL1, IPO8, JMJD1C, KCNE5, KCNH1, KCNJ2, KDM6B, KIF22, KIF7, KRAS, LARP7, LAS1L, LIFR, LIMK1, LMNA, LOXL3, LRP2, LRP4, LRPPRC, LTBP4, MAF, MAN1B1, MAN2B1, MAP2K1, MAP2K2,
MAPK1, MBD5, MECP2, MED12, METTL27, MGP, MLXIPL, MYH3, NBAS, NBN, NCF1, NDP, NECTIN1, NEK1, NF1, NGF, NONO, NOTCH2, NOTCH3, NPR3, NSDHL, NSMCE2, NTRK1, OBSL1, OFD1,
PAX3, PCGF2, PDE4D, PDZD8, PEPD, PEX1, PEX12, PEX7, PIGA, PIGB, PIGT, PIGU, PIGV, PIK3CA, PLOD3, POGZ, POLE, POLR1A, POLR1B, POLR1C, POLR1D, POLR3A, POMGNT1, POR, POU1F1,
PQBP1, PRMT7, PSMC3, PTH1R, PYCR1, PYCR2, RAB23, RAB3GAP1, RAB3GAP2, RAI1, RBM8A, RDH11, RFC2, RFX7, RHOA, RLIM, RNU12, RNU4ATAC, ROR2, RPL17, RPS26, RREB1, RSPRY1, RUNX2, SATB2,
SCARF2, SEC23A, SEC24C, SEMA3E, SERPINH1, SETBP1, SETD2, SF3B2, SF3B4, SHANK3, SHH, SIX3, SLC26A2, SLC35D1, SLC6A8, SMAD2, SMAD3, SMAD4, SNRPB, SOST, STAG2, STX1A, TAT, TBL1XR1, TBL2,
TBX1, TBX22, TBX4, TCOF1, TFAP2A, TFAP2B, TFE3, TGDS, TGFB2, TGFB3, TGFBR1, TGFBR2, TMEM165, TMEM237, TMEM270, TONSL, TP63, TRIM33, TWIST1, TWIST2, UBE2A, UFD1, VPS13B, VPS37D, WNT5A,
XRCC4, YY1, ZBTB20, ZFX, ZNHIT3

Phenotype: Abnormal zygomatic bone morphology
An abnormality of the zygomatic bone.
Identifier: HP:0010668
Synonyms: Abnormal malar bone morphology; Abnormality of the cheekbone; Abnormality of the zygomatic bone
Parent terms: is a Abnormal midface morphology; is a Abnormal facial skeleton morphology
Child terms with annotated genes: Malar flattening (217); Abnormal zygomatic arch morphology (2); Malar prominence (7); Hypoplasia of the zygomatic bone (42); Prominence of the zygomatic bone (3)
